# AT5G45580 binding targets (part 2 of 2)

Organism: Arabidopsis thaliana
Source: Plant Cistrome DAP-seq (O'Malley et al. 2016)
Assay: DAP-seq on native, methylated leaf genomic DNA
Peaks: 16900
Target rule: peak summit from 1,000 bp upstream to 200 bp downstream of the gene start

Genes with a peak near their start, continued:
AT4G18375, AT4G18380, AT4G18440, AT4G18500, AT4G18520, AT4G18530, AT4G18725, AT4G18740, AT4G18815, AT4G18840, AT4G18870, AT4G18930, AT4G18950, AT4G19010, AT4G19045, AT4G19050, AT4G19110, AT4G19112, AT4G19160, AT4G19390, AT4G19430, AT4G19500, AT4G19620, AT4G19820, AT4G19830,
AT4G19910, AT4G19985, AT4G20230, AT4G20290, AT4G20330, AT4G20340, AT4G20350, AT4G20880, AT4G20980, AT4G21060, AT4G21110, AT4G21215, AT4G21310, AT4G21323, AT4G21366, AT4G21500, AT4G21630, AT4G21640, AT4G21870, AT4G21880, AT4G22050, AT4G22120, AT4G22265, AT4G22610, AT4G22840,
AT4G23000, AT4G23580, AT4G23620, AT4G23740, AT4G23760, AT4G23900, AT4G23970, AT4G24015, AT4G24170, AT4G24231, AT4G24430, AT4G24590, AT4G24780, AT4G25040, AT4G25150, AT4G25160, AT4G25300, AT4G25315, AT4G25320, AT4G25410, AT4G25610, AT4G25620, AT4G25830, AT4G25870, AT4G25940,
AT4G26005, AT4G26010, AT4G26180, AT4G26210, AT4G26280, AT4G26450, AT4G26620, AT4G26670, AT4G26730, AT4G26790, AT4G26795, AT4G26810, AT4G26820, AT4G26950, AT4G26960, AT4G26980, AT4G27020, AT4G27090, AT4G27250, AT4G27415, AT4G27435, AT4G27580, AT4G27640, AT4G27720, AT4G27850,
AT4G27875, AT4G27900, AT4G28030, AT4G28140, AT4G28230, AT4G28260, AT4G28330, AT4G28340, AT4G28350, AT4G28430, AT4G28440, AT4G28480, AT4G28670, AT4G28703, AT4G29100, AT4G29200, AT4G29240, AT4G29250, AT4G29260, AT4G29360, AT4G29370, AT4G29390, AT4G29400, AT4G29680, AT4G29710,
AT4G29790, AT4G29890, AT4G29950, AT4G29960, AT4G29970, AT4G30020, AT4G30040, AT4G30240, AT4G30260, AT4G30310, AT4G30490, AT4G30500, AT4G30650, AT4G30740, AT4G30780, AT4G30830, AT4G30940, AT4G30975, AT4G31060, AT4G31110, AT4G31130, AT4G31140, AT4G31240, AT4G31248, AT4G31440,
AT4G31441, AT4G31450, AT4G31520, AT4G31630, AT4G31680, AT4G31805, AT4G31880, AT4G31985, AT4G32030, AT4G32100, AT4G32110, AT4G32130, AT4G32265, AT4G32270, AT4G32290, AT4G32342, AT4G32350, AT4G32375, AT4G32460, AT4G32475, AT4G32700, AT4G32785, AT4G32920, AT4G32950, AT4G33080,
AT4G33120, AT4G33130, AT4G33140, AT4G33280, AT4G33370, AT4G33390, AT4G33490, AT4G33540, AT4G33550, AT4G33560, AT4G33660, AT4G33666, AT4G33700, AT4G33720, AT4G33770, AT4G33900, AT4G33905, AT4G34090, AT4G34170, AT4G34310, AT4G34330, AT4G34360, AT4G34550, AT4G34560, AT4G34630,
AT4G34810, AT4G34881, AT4G34950, AT4G35030, AT4G35110, AT4G35380, AT4G35500, AT4G35589, AT4G35660, AT4G35690, AT4G35710, AT4G35750, AT4G35870, AT4G35880, AT4G36000, AT4G36050, AT4G36270, AT4G36440, AT4G36510, AT4G36580, AT4G36640, AT4G36700, AT4G36750, AT4G36850, AT4G36945,
AT4G37090, AT4G37100, AT4G37170, AT4G37175, AT4G37180, AT4G37220, AT4G37225, AT4G37235, AT4G37250, AT4G37295, AT4G37480, AT4G37510, AT4G37520, AT4G37560, AT4G37608, AT4G38060, AT4G38070, AT4G38120, AT4G38340, AT4G38700, AT4G38840, AT4G38900, AT4G38950, AT4G38980, AT4G39050,
AT4G39190, AT4G39290, AT4G39361, AT4G39630, AT4G39672, AT4G39720, AT4G39780, AT4G39810, AT4G39880, AT4G39925, AT4G39986, AT59, AT5G01030, AT5G01130, AT5G01210, AT5G01320, AT5G01365, AT5G01542, AT5G01700, AT5G01732, AT5G01750, AT5G02060, AT5G02080, AT5G02140, AT5G02180,
AT5G02220, AT5G02435, AT5G02440, AT5G02580, AT5G02610, AT5G02740, AT5G02760, AT5G02811, AT5G02890, AT5G02940, AT5G02950, AT5G02960, AT5G02970, AT5G02980, AT5G03030, AT5G03050, AT5G03060, AT5G03110, AT5G03250, AT5G03330, AT5G03380, AT5G03390, AT5G03435, AT5G03440, AT5G03445,
AT5G03480, AT5G03490, AT5G03545, AT5G03710, AT5G03944, AT5G03995, AT5G04000, AT5G04045, AT5G04080, AT5G04120, AT5G04380, AT5G04386, AT5G04680, AT5G04830, AT5G04840, AT5G04910, AT5G04980, AT5G05050, AT5G05240, AT5G05330, AT5G05365, AT5G05520, AT5G05570, AT5G05750, AT5G05790,
AT5G05795, AT5G05910, AT5G05960, AT5G05985, AT5G06440, AT5G06450, AT5G06560, AT5G06670, AT5G06800, AT5G06890, AT5G07020, AT5G07225, AT5G07230, AT5G07322, AT5G07360, AT5G07420, AT5G07580, AT5G07710, AT5G07730, AT5G07740, AT5G07770, AT5G08250, AT5G08300, AT5G08350, AT5G08391,
AT5G08415, AT5G08500, AT5G08520, AT5G08570, AT5G09270, AT5G09280, AT5G09290, AT5G09300, AT5G09310, AT5G09345, AT5G09430, AT5G09443, AT5G09450, AT5G09570, AT5G09620, AT5G09710, AT5G09711, AT5G09890, AT5G09910, AT5G10020, AT5G10210, AT5G10605, AT5G10620, AT5G10690, AT5G10710,
AT5G10740, AT5G10745, AT5G10770, AT5G10880, AT5G10970, AT5G11080, AT5G11140, AT5G11250, AT5G11290, AT5G11400, AT5G11410, AT5G11480, AT5G11490, AT5G11500, AT5G11600, AT5G11620, AT5G11660, AT5G11730, AT5G11750, AT5G11850, AT5G11970, AT5G12010, AT5G12100, AT5G12300, AT5G12360,
AT5G12960, AT5G12970, AT5G13090, AT5G13130, AT5G13200, AT5G13350, AT5G13520, AT5G13660, AT5G13720, AT5G13760, AT5G13770, AT5G14050, AT5G14080, AT5G14260, AT5G14330, AT5G14390, AT5G14430, AT5G14500, AT5G14560, AT5G14600, AT5G14680, AT5G14850, AT5G14880, AT5G14980, AT5G15030,
AT5G15110, AT5G15175, AT5G15180, AT5G15320, AT5G15390, AT5G15420, AT5G15430, AT5G15660, AT5G15725, AT5G15940, AT5G15948, AT5G15950, AT5G16070, AT5G16090, AT5G16130, AT5G16410, AT5G16420, AT5G16450, AT5G16453, AT5G16460, AT5G16470, AT5G16520, AT5G16590, AT5G16610, AT5G16700,
AT5G16740, AT5G16870, AT5G16880, AT5G17140, AT5G17340, AT5G17360, AT5G17980, AT5G18190, AT5G18250, AT5G18320, AT5G18362, AT5G18470, AT5G18540, AT5G18550, AT5G18630, AT5G18730, AT5G18750, AT5G18910, AT5G18920, AT5G18940, AT5G18970, AT5G19095, AT5G19150, AT5G19340, AT5G19420,
AT5G19430, AT5G19540, AT5G19740, AT5G19840, AT5G20160, AT5G20170, AT5G20180, AT5G20260, AT5G20447, AT5G20670, AT5G20790, AT5G20885, AT5G21005, AT5G21080, AT5G21090, AT5G21125, AT5G21910, AT5G22160, AT5G22210, AT5G22390, AT5G22600, AT5G22610, AT5G22670, AT5G22680, AT5G22690,
AT5G22780, AT5G22890, AT5G23170, AT5G23430, AT5G23460, AT5G23490, AT5G23590, AT5G23600, AT5G23640, AT5G23650, AT5G23680, AT5G23750, AT5G23850, AT5G23900, AT5G23903, AT5G24050, AT5G24180, AT5G24260, AT5G24316, AT5G24350, AT5G24460, AT5G24810, AT5G24820, AT5G24940, AT5G25000,
AT5G25080, AT5G25300, AT5G25410, AT5G25475, AT5G25580, AT5G25640, AT5G25750, AT5G25850, AT5G25920, AT5G25930, AT5G25970, AT5G26060, AT5G26070, AT5G26114, AT5G26250, AT5G26280, AT5G26290, AT5G26610, AT5G26617, AT5G26622, AT5G26720, AT5G26730, AT5G26800, AT5G26840, AT5G26990,
AT5G27290, AT5G27300, AT5G27440, AT5G27530, AT5G27770, AT5G28000, AT5G28150, AT5G28300, AT5G28320, AT5G28442, AT5G28470, AT5G28740, AT5G29624, AT5G32450, AT5G33300, AT5G33370, AT5G34780, AT5G35110, AT5G35230, AT5G35320, AT5G35430, AT5G35460, AT5G35475, AT5G35604, AT5G35631,
AT5G35640, AT5G35690, AT5G35695, AT5G35698, AT5G35740, AT5G35950, AT5G36100, AT5G36190, AT5G36980, AT5G37010, AT5G37030, AT5G37270, AT5G37410, AT5G37420, AT5G37430, AT5G37460, AT5G37470, AT5G37620, AT5G37667, AT5G37670, AT5G37790, AT5G37890, AT5G37920, AT5G37960, AT5G38155,
AT5G38160, AT5G38170, AT5G38180, AT5G38344, AT5G38390, AT5G38396, AT5G38490, AT5G38570, AT5G38580, AT5G38640, AT5G38820, AT5G38890, AT5G39020, AT5G39030, AT5G39240, AT5G39380, AT5G39390, AT5G39410, AT5G39430, AT5G39471, AT5G39600, AT5G39865, AT5G39890, AT5G40020, AT5G40090,
AT5G40100, AT5G40270, AT5G40320, AT5G40520, AT5G40530, AT5G40690, AT5G40790, AT5G40810, AT5G40847, AT5G40855, AT5G40860, AT5G40910, AT5G41110, AT5G41120, AT5G41380, AT5G41390, AT5G41430, AT5G41510, AT5G41550, AT5G41605, AT5G41612, AT5G41614, AT5G41660, AT5G41670, AT5G41675,
AT5G41680, AT5G41850, AT5G41970, AT5G42053, AT5G42120, AT5G42146, AT5G42290, AT5G42370, AT5G42460, AT5G42510, AT5G42570, AT5G42610, AT5G42740, AT5G42825, AT5G42840, AT5G43020, AT5G43040, AT5G43150, AT5G43175, AT5G43211, AT5G43450, AT5G43455, AT5G43460, AT5G43950, AT5G44060,
AT5G44065, AT5G44260, AT5G44300, AT5G44320, AT5G44330, AT5G44470, AT5G44520, AT5G44530, AT5G44562, AT5G44690, AT5G44705, AT5G44970, AT5G44973, AT5G45020, AT5G45230, AT5G45240, AT5G45280, AT5G45350, AT5G45410, AT5G45560, AT5G45620, AT5G45640, AT5G45650, AT5G46020, AT5G46040,
AT5G46060, AT5G46080, AT5G46130, AT5G46140, AT5G46230, AT5G46610, AT5G46650, AT5G46680, AT5G46770, AT5G46871, AT5G46915, AT5G46950, AT5G47000, AT5G47190, AT5G47210, AT5G47380, AT5G47430, AT5G47435, AT5G47490, AT5G47700, AT5G47710, AT5G47740, AT5G47860, AT5G47890, AT5G47900,
AT5G47980, AT5G48270, AT5G48360, AT5G48430, AT5G48550, AT5G48690, AT5G48760, AT5G48775, AT5G48800, AT5G48835, AT5G48960, AT5G49060, AT5G49200, AT5G49210, AT5G49320, AT5G49380, AT5G49530, AT5G49690, AT5G50120, AT5G50230, AT5G50270, AT5G50290, AT5G50350, AT5G50423, AT5G50460,
AT5G50760, AT5G50940, AT5G50990, AT5G51110, AT5G51170, AT5G51260, AT5G51490, AT5G51580, AT5G51590, AT5G51610, AT5G51670, AT5G51730, AT5G51740, AT5G51780, AT5G51800, AT5G51880, AT5G51920, AT5G51950, AT5G52420, AT5G52450, AT5G52540, AT5G52550, AT5G52552, AT5G52580, AT5G52882,
AT5G52890, AT5G53045, AT5G53048, AT5G53140, AT5G53205, AT5G53220, AT5G53360, AT5G53420, AT5G53440, AT5G53451, AT5G53592, AT5G53750, AT5G53770, AT5G53830, AT5G53850, AT5G53880, AT5G53930, AT5G54010, AT5G54090, AT5G54095, AT5G54100, AT5G54130, AT5G54340, AT5G54375, AT5G54620,
AT5G54630, AT5G54660, AT5G54700, AT5G54790, AT5G54820, AT5G54890, AT5G55125, AT5G55510, AT5G55565, AT5G55570, AT5G55580, AT5G55690, AT5G55830, AT5G55980, AT5G56120, AT5G56160, AT5G56190, AT5G56310, AT5G56325, AT5G56440, AT5G56452, AT5G56530, AT5G56570, AT5G56670, AT5G56730,
AT5G56790, AT5G56920, AT5G56940, AT5G56975, AT5G56980, AT5G57200, AT5G57310, AT5G57340, AT5G57400, AT5G57610, AT5G57640, AT5G57700, AT5G57710, AT5G57885, AT5G57890, AT5G58020, AT5G58030, AT5G58595, AT5G58640, AT5G58820, AT5G58900, AT5G58950, AT5G59020, AT5G59050, AT5G59210,
AT5G59270, AT5G59450, AT5G59460, AT5G59480, AT5G59600, AT5G59610, AT5G59850, AT5G59940, AT5G59945, AT5G59990, AT5G60080, AT5G60350, AT5G60400, AT5G60430, AT5G60590, AT5G60680, AT5G60700, AT5G60940, AT5G60945, AT5G60963, AT5G60964, AT5G61100, AT5G61260, AT5G61310, AT5G61360,
AT5G61390, AT5G61400, AT5G61445, AT5G61540, AT5G61570, AT5G61620, AT5G61940, AT5G61970, AT5G62110, AT5G62140, AT5G62560, AT5G62570, AT5G62576, AT5G62720, AT5G62730, AT5G62820, AT5G62890, AT5G62900, AT5G62960, AT5G62970, AT5G63060, AT5G63063, AT5G63065, AT5G63070, AT5G63120,
AT5G63130, AT5G63150, AT5G63170, AT5G63190, AT5G63350, AT5G63680, AT5G63690, AT5G63700, AT5G63710, AT5G63740, AT5G63940, AT5G64090, AT5G64160, AT5G64170, AT5G64180, AT5G64190, AT5G64270, AT5G64460, AT5G64480, AT5G64500, AT5G64505, AT5G64572, AT5G64670, AT5G64680, AT5G64690,
AT5G64710, AT5G64735, AT5G64816, AT5G64880, AT5G65015, AT5G65166, AT5G65290, AT5G65380, AT5G65470, AT5G65480, AT5G65495, AT5G65530, AT5G65615, AT5G65660, AT5G65685, AT5G65820, AT5G65840, AT5G65900, AT5G66070, AT5G66290, AT5G66440, AT5G66558, AT5G66560, AT5G66562, AT5G66564,
AT5G66567, AT5G66600, AT5G66817, AT5G66940, AT5G66970, AT5G66980, AT5G67050, AT5G67150, AT5G67265, AT5G67390, AT5G67490, AT5G67510, ATAF1, AtATG18a, ATB' DELTA, ATBCAT-5, ATC, ATCAD4, ATCHX1, ATCHX7, ATCRT1, ATCS, ATCSLA09, ATCSLB05, ATG18C,
ATG3, ATG8B, ATG8F, ATG8H, ATI2, AtIPCS3, ATJ6, ATK4, ATL2, ATL3, ATL63, ATL8, ATM1, ATMRK1, ATOEP16-2, ATP-PRT1, ATPMEPCRC, ATR, ATS2, ATSAC1B, ATSERAT3;1, ATSK12, ATSPO11-1, ATSPS4F, ATSYTF,
ATTRX4, ATU2AF65A, ATVPS33, AUF2, AXR3, AZG1, B ALPHA, B120, BAG4, BAM1, BAM5, BAP2, BBX10, BBX12, BBX19, BBX27, BBX29, BCAT-2, BCAT7, BETA-OHASE 2, BETA-TIP, BETA-UP, BFN1, BFT, BG3,
BG5, BGAL12, BGAL17, BGLU19, BGLU28, BGLU5, bHLH121, bHLH38, bHLH39, BIG, BIO1, BIP2, BKI1, BLH3, BLH4, BME3, BMY3, BON2, BON3, BOP1, BOR1, BPG2, BPM2, BPM5, BPS2,
BRCC36B, BRG3, BRI1, BT3, BT5, BTI1, BUB3.1, BXL2, BZIP28, BZIP34, bZIP5, bZIP52, BZIP53, bZIP75, BZO2H1, c-NAD-MDH1, CA2, CAD1, CAF1, CAL, CAM5, CAN, CaS, CAT3, CAT5,
CAT6, CAX7, CB5-A, CB5-E, CB5LP, CBL1, CCA1, CCC1, CCD8, CCR1, CCS52A2, CCT, CCX4, CDC20.1, CDC48B, CDC48C, CDKB2;2, CDS2, CDS5, CDSP32, CDT1B, CEF, CEN2, CEP3, CER4,
CER7, CF9, CHAT, CHL, CHL-CPN10, CHR17, CHUP1, CHX23, CHX3, CHX4, CHX6A, CID9, CIP1, CIP7, CIPK1, CIPK12, CIPK15, CIPK19, CIPK20, CIPK7, CJD1, CK1, CKI1, CKL6, CLASP,
CLE13, CLE45, CLL2, CLPB3, CLPR4, CMPG2, CMT2, CNGC13, CNGC18, CNX2, COBL11, COBL6, COBL8, COP1, COX15, CP1, CP12-3, CP33, CPD, cpHsc70-1, CPK14, CPK21, CPK27, CPK34, CPSUFE,
CPT, CR88, CRCK1, CRCK3, CRD1, CRF1, CRF3, CRF4, CRF8, CRH1, CRK10, CRK25, CRK42, CRK8, CRL, CRL1, CRR28, CRS1, CRT1a, CRTISO, CSLA03, CSLC12, CSLC6, CSLG2, CTEXP,
CTL2, CUL1, CUTA, CW9, CXE13, CXE17, CXE5, CXIP4, CYC1BAT, CYCB2;2, CYCB2;3, CYCD3;2, CYCP1;1, CYCP3;2, CYCP4;2, CYP51G1, CYP704A2, CYP705A18, CYP705A23, CYP705A3, CYP705A6, CYP709B1, CYP712A1, CYP714A1, CYP716A1,
CYP71A14, CYP71B25, CYP71B4, CYP71B6, CYP72A9, CYP735A2, CYP76C5, CYP76C7, CYP77A6, CYP79C1, CYP79C2, CYP79F1, CYP79F2, CYP81D3, CYP86A2, CYP86B1, CYP91A2, CYP93D1, CYP94B1, CYP94C1, CYP96A14P, CYS1, CYSB, CYSD1, CYTC-1,
D6PKL2, DA1, DCP1, DCP5-L, DEG12, DEG15, DEG7, DEG9, DER1, DGAT2, DGD1, DGD2, DGK3, DGK4, DGK5, DHNAT1, DHS, DIC3, DIP2, DiT1, DL1B, DLAH, DMC1, DNF, DOT5,
DPL1, DPMS1, DPMS3, DRD1, DREB1A, DREB2B, DRIP1, DRS1, DSEL, DSPTP1, DSS1(V), DUF7, DUR3, DUT1, DWA1, DXR, DYT1, E1 ALPHA, E12A11, E2F3, EB1B, EBS5, ECA2, ECA4, ECR1,
ECS1, ECT1, ECT5, ECT6, ECT7, ECT8, EDA30, EDA39, EDA9, EDD1, EDF3, EDM2, EDR1, EDR2, EEL, EER5, EGL3, EGY2, EICBP.B, EIF2 ALPHA, EIF3C, EIF3K, EIF4B1, EIF4B2, EIP9,
ELC, ELF4, ELF4-L2, ELF4-L4, ELI3-1, ELO1, emb1187, EMB1586, EMB1789, EMB1873, EMB2107, emb2170, EMB2217, EMB2296, emb2411, EMB2753, EMB2757, EMB2762, EMB2765, EMB2799, EMB2804, EMB3131, EML1, EMP1, ENO1,
ENOC, ENODL22, ENODL5, ENODL6, ENODL9, ENP, ENT7, EPF2, EPR1, ER, ERA1, ERCC1, ERD3, ERD5, ERD9, ERF1, ERF1-1, ERF15, ERG28, ERL2, ESR1, ETP1, ETR1, EXLB1, EXO70G1,
EXO70H2, EXPA14, EXPA2, EXPA8, EXPA9, EXT13, FAAH, FAC19, FAD6, FADA, FAF1, FAMT, FAP2, FAS1, FBA2, FBA5, FBA8, FBD1, FBS3, FC2, FD, FDM1, FDM5, FEI1, FER4,
Fes1A, FH, FHL, FIP1[V], FKBP12, FKBP15-1, FLA1, FLA12, FLA18, FLA20, FLA21, FLA9, FLD, FLP1, FMN/FHY, FMO, FMO GS-OX2, FMO GS-OX5, FMO1, FNR2, FPF1, FRD3, FRI, FRO2, FRO5,
FRS7, FSD3, FTRA2, FTSH12, ftsh3, FUM1, FUS9, FWA, FYPP3, G3Pp2, G3Pp3, G6PD2, G6PD5, GA2OX7, GAD4, GAD5, GAE3, GALK, GAMMA CAL2, GAMMA-VPE, GAPC1, GAPC2, GASA2, GASA4, GAT1_2.1,
GATA10, GATA14, GATA15, GATA19, GATA20, GATA6, GATB, GATL3, GATL5, GAUT12, GAUT13, GAUT15, GAUT4, GAUT6, GB2, GBF3, GC1, GC4, GCL1, GCP2, GDH2, GDH3, GDPD2, GDPD3, GDPD5,
GDPD6, GDU6, GDU7, GER1, GG1, GGH2, GGPS6, GGT1, GGT4, GH3.3, GH9A1, GH9A3, GH9B13, GID1A, GIL1, GK-1, GLB3, GLIP6, GLIP7, GLN1;4, GLR1.3, GLR3.4, GLU2, GLX2-5, GMI1,
GolS10, GolS3, GONST1, GOX1, GPCR, GPP1, GPS1, GPT, GPT2, GPX1, GPX6, GR-RBP5, GRF11, GRF7, GRIK1, GRP2B, GS1, GSK1, GSL1, GSO1, GSR 1, GSR2, GSTF10, GSTF3, GSTF4,
GSTF5, GSTF9, GSTL1, GSTL2, GSTU14, GSTU2, GSTZ2, GulLO2, GulLO5, GUN5, GUS1, GXM2, GYRA, HAB1, HAE, HAG1, HAI2, HAK5, HAM1, HAM4, HAP13, HAP8, HAT22, HB-7, HB18,
HB22, HB40, HB52, HBP5, HCF153, HCF208, HCF244, HCHIB, HD2B, HDA7, HDA9, HDG1, HDR, HDS, HEB1, HEB2, HEMA2, HEMC, HEXO2, HGL1, HHP2, HHP4, HIR2, HKT1, HMA1,
HMA2, HMGB1, HMT-1, HMT2, HOL1, HOL2, Hop3, HPL1, HRS1, HS1, HSA32, HSFA1E, HSFB4, HSI2, HSP1, HSP17.6II, HST, HTA7, HTA8, HTB11, HUA2, HVA22F, HVA22G, HYP1, HYR1,
IAA15, IAA16, IAA19, IAA29, IBS1, ICME-LIKE2, IDA, IDD16, IDH2, IGPD, ILL1, ILR1, ILR2, IMD3, IMPA-2, IMS1, IMS2, ING1, INO, INT1, INT4, iPGAM1, IPK2a, IPMI1, IPMI2,
IPS1, IQD22, IQD24, IQD26, IREG1, IRT1, ISA3, ITPK1, ITPK4, IWS1, J8, JAG, JAX1, JAZ3, JMJD5, KAI2, KAN3, KCS11, KCS13, KCS16, KEA1, KEA2, KEG, KEU, KIN10,
KINESIN-13A, KIWI, KNAT1, KNAT3, KNATM, KP1, KPL, KUOX1, KUP11, KUP3, LAC13, LAC14, LACS4, LACS8, LACS9, LAG13, LARP6a, LAS, LATE, LAX2, LBA1, LBD14, LBD2, LBD35, LBD7,
LBO1, LCB2, LCBK2, LCD1, LCR10, LCR12, LCR17, LCR24, LCR30, LCR33, LCR37, LCR49, LCR55, LCR60, LCR62, LCR68, LCR75, LCR81, LEA18, LEC1, LecRK-I.9, LECRKA4.1, LEJ1, LEW1, LFR,
LFY, LGT8, LHCA1, LHCA2, LHCA4, LHCB4.1, LHT1, LHY, LIF2, LIN2, LINC4, LIP1, LIS, LLG2, LNG1, LNO1, LOG1, LOG2, LOG9, LOH1, LON2, LOS2, LOX4, LOX5, LPA66,
LPPepsilon1, LPPepsilon2, LRL2, LRL3, LRX2, LSH8, LST8-1, LST8-2, LTA3, LTI78, LUL2, LUL3, LURE1.1, LYM3, LZF1, MAB1, MAC5A, MAC5B, MAG1, MAM1, MAMI, MAP18, MAP1C, MAP65-1, MAPKKK13,
MAPKKK14, MAPKKK19, MAPKKK20, MAPKKK21, MBD02, MBD10, MBD4, MBD8, MBF1A, MBF1C, MBR1, MC1, MC2, MC3, MC9, MCC1, MCD1, MCM3, MCT1, MEB1, MEB2, MEE13, MEE25, MEE26, MEE39,
MEE49, MEE51, MEE56, MEF14, MEF20, MENG, MES16, MES7, MET1, MFDX1, Mfl1, MGD2, MGDC, MGP1, MGP4, MGT1, MGT2, MGT4, MGT9, MIOX5, MIR156a, MIR156b, MIR156e, MIR156g, MIR157a,
MIR157c, MIR158a, MIR162a, MIR166c, MIR166d, MIR169b, MIR169d, MIR169e, MIR169f, MIR169g, MIR169h, MIR169j, MIR169k, MIR169l, MIR169m, MIR169n, MIR172e, MIR173, MIR2111a, MIR2111b, MIR391, MIR395b, MIR395e, MIR395f, MIR398a,
MIR399a, MIR399b, MIR399c, MIR399d, MIR399e, MIR447b, MIR472, MIR775, MIR778, MIR826a, MIR827, MIR833a, MIR835, MIR837, MIR850, MIR858a, MIR863, ML3, ML5, MLO11, MLO2, MLO3, MLP34, mMDH2, MORF4,
MOS11, MOT1, MPK18, MPK2, MPS1, MRH2, MRLK, MRN1, MRU1, MS1, MS2, mSFC1, MSH5, MSL2, MSL6, MSRB1, MSRB2, MSRB3, MSS1, MSS3, MT1B, MT3, mtACP2, MTM2, MTPB1,
MTR4, MUM4, MYB0, MYB118, MYB119, MYB12, MYB121, MYB2, MYB22, MYB28, MYB31, MYB32, MYB41, MYB48, MYB51, MYB57, MYB62, MYB69, MYB80, MYB82, MYB84, MYB88, MYB95, MYR1, MYR2,
NAC006, NAC023, NAC042, NAC048, NAC062, NAC102, NACA5, NADK1, NADK2, NADP-ME3, NAGS1, NAGS2, NAI2, NAKR1, NAKR2, NAM, NAMT1, NAP, NAP57, NAS2, NAS3, NCED3, NCED6, NCED9, NDA2,
NDB2, NDB4, NDC1, NdhL, NdhO, NDPK1, NEDD1, NEK2, NET1B, NET2C, NET3C, NF-YA4, NF-YA5, NF-YA6, NF-YA7, NF-YA9, NF-YB11, NF-YB12, NF-YC12, NF-YC9, NFD4, NFU1, NFXL1, NGA2, NGA3,
NHL8, NHX4, NHX8, NIH, NIP1;2, NIP6;1, NIT1, NIT4, NLP1, NLP7, NOI, NOP10, NOXY2, NP2, NP3, NPC4, NPC5, NPQ7, NPR1, NPSN13, NRAMP2, NRAMP3, NRAMP5, NRP1, NRPB10,
NRPB6A, NRPB9B, NRS/ER, NRT1.5, NRT1.6, NRT1.8, NRT1.9, NRT2.2, NRT2.3, NRT2.4, NRT2.6, NSP3, NTL, NTMC2T4, NTRB, NTT1, NUDT12, NUDT16, NUDT24, NUDT7, NUDT8, NUDX19, NUDX23, NUP1, OASC,
OBP4, OCT3, OCT6, OEP16-3, OEP37, OFP5, OPR2, OPT1, OPT2, OPT9, ORC4, ORG1, ORP1A, ORP4C, OSB3, OTP82, P58IPK, PAB6, PAE2, PAF1, PAG1, PAH1, PAH2, PAP10, PAP11,
PAP14, PAP15, PAP17, PAP19, PAP20, PAP21, PAP23, PAP24, PAP25, PAP28, PAP5, PAP6, PAPS2, PAPS3, PARG2, PATL1, PATL2, PBL1, PBP1, pBRP2, PCL1, PCME, PCN, PCNA2, PCR11,
PDAT, PDCB5, PDE135, PDE320, PDF1A, PDIL5-3, PDLP3, PDLP8, PECT1, PELPK1, PEN1, PEN3, PEPC1, PEPKR1, PERK8, PEX1, PEX11C, PEX11D, PEX19-1, PEX3, PEX7, PFA-DSP1, PFA-DSP3, PFA-DSP4, PFD1,
PFK5, PFT1, PGDH, PGIP2, PGK, PGL2, PGM, PGM2, PGM3, PGP1, PGR5-LIKE A, PGSIP3, PHB5, PHF1, PHIP1, PHL1, PHO2, Phox3, PHP, PHR1, PHS1, PHT1;1, PHT1;4, PHT1;5, PHT1;6,
PHT1;7, PHT2;1, PHT3;1, PHT4;1, PHT4;2, PHT4;3, PHYB, PHYC, PI4K GAMMA 7, PIA1, PIL2, PIL5, PIMT1, PIMT2, PIN1AT, PIN4, PIN8, PIP2;4, PIP5K3, PIRL6, PIRL7, PK1, PLA-I{gamma}1, PLA2-BETA, PLA2-GAMMA,
PLAT1, PLAT3, PLC2, PLC5, PLDALPHA2, PLDALPHA3, PLDEPSILON, PLDP2, PLE, PLL5, PMAT1, PMD1, PME1, PME3, PME31, PMEI5, PMI15, PMR6, PMSR3, PNC2, PNM1, PNP-A, POM1, PP2-A1, PP2-A10,
PP2-A2, PP2-B1, PP2-B7, PP2A-2, PP2C5, PP2C74, PP7, PPa2, PPa3, PPa4, PPAN, PPC1, PPC2, PPC3, PPCK1, PPCK2, PPD5, PPX1, PQL3, PR5K, PRA1.A1, PRA1.A2, PRA1.B4, PRA1.F4, PRA1.G1,
PRA7, PrfB3, PRK, PRMT1A, PROPEP3, PRORP1, PROT1, PRPL11, PRR9, PRS, PRS2, PRXCA, PRXCB, PRXQ, PRXR1, PS2, PSAD-2, PSBP-2, PSD1, PSD2, PSK1, PSY1, PTAC18, PTAC6, PTEN1,
PTR1, PTR2, PUB17, PUB18, PUB23, PUB39, PUB4, PUM24, PUM8, PUP14, PUP4, PUP5, PUP9, PUT4, PUX4, PWP2, PYL1, PYL3, PYL7, QKY, QS, QUA3, RAB11c, RAB1A, RAB28,
RAB7A, RAB8, RABA1b, RABA1d, RABA4C, RABB1C, RABG3A, RABG3c, RACK1B_AT, RAD23A, RALFL11, RALFL2, RALFL31, RANGAP1, RAP2.10, RAP2.2, RAP74, RBCS3B, RBL, RBL1, RBL10, RBL3, RD28, RDH2, RDM4,
RDR6, REM1, REME1, RER1B, RFL1, RFO1, RGF3, RGL1, RGLG3, RGP4, RHA1B, RHB1A, RHD1, RHD4, RHF2A, RHL2, RHL41, RHM3, RHS19, RIC1, RIC10, RIC6, RID2, RIN4, RIPK,
RKD5, RL1, RL2, RL5, RLF, RLK, RLK1, RLK4, RLK902, RLP16, RLP3, RLP36, RLP4, RLP45, RLP50, RLP55, RMV1, RNR1, RNS1, RNS2, ROC1, ROC5, ROD1, ROL5, ROPGEF14,
ROPGEF2, ROPGEF8, ROPGEF9, ROXY2, RP2, RPA1A, RPA32B, RPF2, RPK1, RPL16B, RPL27AB, RPL3P, rps15ab, RPS2, RPS5A, RPS6, RPT2b, RR1, RR12, RR22, RRC1, RS41, RSH2, RSL2, RSW10,
RTFL12, RTFL20, RTFL3, RTFL4, RTFL8, RTL1, RTM1, RTM3, RVE2, RWA2, S6K2, SAG12, SAG18, SAL2, SAMC2, SAMDC, SAR1, SARA1A, SAT32, SAUL1, SAUR15, SAUR63, SBE2.1, SBH1, SBPASE,
SBT1.3, SBT3.12, SBT4.12, SC35, SCA3, SCAR2, SCE1, SCL14, SCL33, SCL5, SCPL12, scpl21, scpl23, scpl29, scpl35, SCPL43, SCPL49, scpl50, SCPL9, SCRL22, SCRL23, SCRL3, SCRL4, SDE5, SDG37,
SDG40, SDH2-3, SDH4, SDH7, SDN2, SDP1, SDR4, SDT, SEC1A, SEC22, SEC8, SEP2, SEP4, SEX4, SGP1, SGR2, SGT, SHA, SHA1, SHI, SHL1, SHM3, SHT, SIG4, SIGC,
SIGE, SIM, SIP1, SIP1;2, SIR, SIRANBP, SIS3, SIZ1, SK14, SK20, SK32, SK41, SKIP4, SKP2A, SKS1, sks3, SLAH4, SLD2, SLD5, SLG1, SLY2, SmD3, SMP2, SMT1, SMU1,
SMZ, SNC4, SNF7.1, SNL3, SNL6, SNOR30, SNOR77, SNRK2.10, SNRK2.2, SNRK2.3, SNRK2.5, SNRK2.7, SNX2b, SNZ, SOB3, SOB5, SOT12, SOT17, SP1L4, SPA2, SPD1, SPL14, SPL2, SPP, SPP2,
SPR1, SPS1F, SPS2F, SPS3F, SPX1, SPX2, SPX3, SPX4, SQD1, SQD2, SQE2, SQS1, SR1, SR30, SRC2, SRF1, SRF2, SRF3, SRG3, SRO3, SRO4, SRS2, SS1, SS2, SS3,
SSL1, SSL4, SSP, STH, STIPL1, STL2P, STO, STP12, STR18, STT3A, STY17, STY2, STZ, SUB, SUC2, SUFE2, SULTR1;3, SULTR3;4, SUMM2, SUS6, SUVH1, SUVH3, SUVH6, SVL4, SVR3,
SWA1, SYN1, SYNC1, SYP23, SYP41, SYP42, SYP61, SYP81, SYTA, SYTC, TAAC, TAF2, TAF4B, TAF7, TAO1, TAS1A, TAS1C, TBL1, TBL11, TBL12, TBL18, TBL2, TBL23, TBL26, TBL27,
TBL3, TBL35, TBL4, TBL42, TBL45, TBL7, TBP1, TCP1, TCP10, TCP12, TCP17, TCP2, TCP4, TDP1, TDT, TDX, TED4, TED7, TET14, TET2, TET6, TGA1, TGA3, TGG2, TH7,
THA2, THH1, THO1, THO7, TIC21, TIC40, Tic62, TIF3C2, TIFY7, TIM23-1, TIM23-2, TIN1, TIP1, TIP1;3, TLP7, TLP9, TMT2, TMT3, TNO1, TOC33, TOM6, TOP3A, TOPII, TOPP3, TOPP6,
TOZ, TPI, TPP, TPPH, TPR14, TPR15, TPR6, TPS03, TPS12, TPX2, TRFL1, TRH1, TRIP-1, TRM17, TRM23, TRM24, TRM25, TRM31, TRM34, TRM4, TRM82, TROL, TRP1, TT1, TT7,
TTA1, TTA2, TTL, TUA2, TUB2, TUB7, TUB9, ty2, U2.2, U2AF35B, U2B'', U4.2, U6-1, UAH, UBA 2, UBC14, UBC17, UBC29, UBC3, UBC34, UBC5, UBP19, UBP22, UBP4, UBP8,
UBQ13, UBQ3, UBQ7, UCH3, UCL1, UCNL, UEV1D-4, UGE5, UGLYAH, UGT71B1, UGT71C2, UGT72E2, UGT73B5, UGT74F2, UGT76D1, UGT78D2, UGT84A1, UGT84A2, UGT84A3, UGT84A4, UGT84B2, UK/UPRT1, UKL2, UMAMIT10, UMAMIT11,
UMAMIT17, UMAMIT19, UMAMIT23, UMAMIT24, UMAMIT31, UMAMIT33, UMAMIT34, UMAMIT38, UMAMIT43-psi, UMAMIT45, UMAMIT9, UNE14, UNG, UPF3, UPL6, UPM1, UPS1, UPS5, URE, UREG, USP, UTR6, UTr7, UXS5, UXS6,
VAB1, VAMP723, VAP27-1, VAR1, VATG3, VDAC1, VDAC2, VDAC5, VDD, VEL1, VEL3, VIM5, VIT1, VLN2, VLN3, VLN5, VND1, VPS15, VPS20.1, VPS20.2, VPS26B, VPS28-1, VPS28-2, VPS9B, VRN2,
VRN5, VSP2, VTC4, VTI13, WES1, WIH1, WIH3, WIP1, WNK1, WNK7, WR3, WRKY12, WRKY14, WRKY22, WRKY29, WRKY30, WRKY31, WRKY32, WRKY45, WRKY53, WRKY55, WRKY57, WRKY64, WRKY68, WRKY9,
WTF1, WUS, XBAT35, XDH1, XERICO, XF1, XGD1, XIB, XID, XIG, XPL1, XRCC2, XTH10, XTH12, XTH13, XTH14, XTH19, XTH2, XTH28, XTH29, XYL4, XYP1, XYP2, YAB5, YKT61,
YSL1, YSL2, YSL3, YSL4, YSL7, YUC1, YUC2, YUC5, YUC9, ZAT7, ZF1, ZF2, ZFN3, ZIF1, ZIGA4, ZIP5, ZIP8, ZKT, ZPR1, ZPR2, ZPR3, ZW18

Family: G2like
Product: Homeodomain-like superfamily protein
GEO sample: GSM1925302
